# ZNF76 (zinc finger protein 76)

Organism: Homo sapiens
Source: ChEA3 tissue library, innate immunity
Content: genes co-expressed with the factor in samples of this tissue

Co-expressed genes (299):
AC006335.11, TNFSF11, HOATZ, RP11-231P20.6, ARL17A, H2BC19P, SPDYE18, RPL13AP7, IGHVII-28-2, IGKV2-29, AP003068.18, IGHV2-70, RP11-577H5.1, RFPL2, LRRC18, DYNLL1P4, IGHJ3P, TUBB8P1, PHB1P15, IDSP1, PMS2P11, RP11-627D16.2, AC000041.10, RP4-758J24.4, RP11-655M14.14,
RP11-98L12.2, ASIC5, BUB1P1, MYCLP2, GS1-388B5.6, RP11-347H15.3, AL008723.1, TRBJ2-6, AC091813.2, TRBVA, PTP4A1P3, PRY, PRY2, OR7E21P, GNAT3, NT5C1B, RFPL4AP6, TUBA4B, RP11-321E2.2, ATP5MC1P3, BANF1P3, TPI1P2, ADAM18, RIMKLBP1, RP11-730B22.1,
CES1P2, RP11-1036F1.1, GRK7, RP11-241F15.3, LCN8, SLC22A14, PHB1P6, BCRP2, AC004980.8, PCDHGB1, AC002310.11, LCAT, RPL7P21, ADAM5, RPL21P120, OR4F13P, WDCP, RP11-432M8.2, TRBJ2-2P, PIDD1, FAM209B, ZNF81, RP11-52I18.1, CNTNAP5, AC009413.2,
RP11-432M8.5, DUX4L17, RIPOR2, RP11-254B13.4, PEBP1P3, ALG6, AP1M2, RP11-277P12.6, FBXO16, WNT16, RPL9P25, IGKV3D-20, AGMO, P2RX6, FCRL3, ZNF831, PLEKHG7, LINC00431, RP3-337H4.6, FAM182B, NKIRAS1, RP11-428G5.7, RP11-181C21.4, ADAM28, FANCD2P2,
UMODL1, RP11-2J18.1, RP11-762H8.2, DUX4L26, SP140, RP11-274B21.13, EMSY, RPL7L1P10, MTND5P2, PALM2AKAP2, THADA, RP11-989E6.11, TMPRSS3, BHMT, PRR27, RP11-805L22.2, DGKG, CFAP206, WBP2NL, LRRC37A9P, SLC22A2, GLE1, CTD-2623N2.3, CNTRL, ATP5F1AP10,
AQP11, LINC01347, ZNF491, UBE3B, USP28, CD37, IGKV3-20, FAM209A, CPHL1P, RP11-809N15.3, IGKV2D-29, CH17-264B6.4, SLC9B1, RP11-462B18.1, MAGIX, PLG, TRIM17, ZKSCAN7, CTD-2545M3.6, FERP1, PIGHP1, TRMT61B, ENSAP2, C1orf87, NOX5,
SAXO2, SSX7, CFAP52, G2E3, FNBP1P1, ZCCHC9, SLC10A1, ASS1P1, BSND, CSNK1A1P1, RP11-453N18.1, EPHX4, GNB5, GRHL2, CTF1, ZNF691, CARF, GPR83, LRRC77P, GGNBP1, RP11-507M3.1, NUTM2B, ZNF876P, NAA80, DEDD,
CLMB, MROH7-TTC4, SNAP29, ZNF717, RFPL3S, DNM1P51, RP11-1277A3.2, EPPK1, RP11-274B21.1, RP11-446E24.4, TINAGL1, XKR5, TYK2, ALKBH6, ARHGEF3, SLC5A12, STN1, GSTT4, IZUMO1, SPATA2P1, NAXD, PPIEL, IGHV3-21, CFTR, STPG4,
PPIL2, FAM124B, MDS2, RP11-188C12.2, LIPC, IL9RP3, NCKIPSD, TCP11L2, ADPRM, A2ML1, FAM185A, TRPV3, PRMT9, TUBGCP4, TMEM243, PIK3IP1, AC092933.4, PSMD10P2, PIGH, STK16, AC129492.1, MTND2P12, RTL10, HPS3, RP11-270C12.3,
ACOXL, RERG, ZNF747, TTPA, CBX7, BFSP2, WASHC2FP, NBR2, CCDC97, ZNF619, ZNF500, LINC00933, TMPRSS12, TBPL1, RPUSD2, CDH9, TCF3P1, ARHGEF35, RP1-241P17.4, RP11-266L9.6, PGAM1P7, NPB, GOLGA6L7, GTPBP3, RP11-294C11.2,
ELP4, SCML2P2, RP11-504P24.3, NEMP2, RP11-350E12.5, NDE1P2, C20orf96, AOPEP, FRG2KP, FSTL4, RNF17, CLP1, RP11-403I13.4, RP11-694I15.7, RINL, CHCHD2P9, RP11-390P2.2, RPS3AP34, FOXD4L4, DNAJB12, RPSAP14, CFL1P6, FRG1EP, CH17-13I23.1, AP004289.1,
ALG1L6P, NBPF7P, AGAP4, GOLGA8VP, RP6-22P16.1, CNTNAP3P5, DPRX, TTLL9, BTN3A1, NHP2P1, SYCP2, ACAD11, KRTAP9-1, RPL7P56, AC006366.3, MAS1LP1, RP11-216M21.4, RBMY2AP, PACRG, RBMY2CP, RBMY2DP, RP11-1079K10.1, KRT35, OR2K2
